Pseudomonas Psl exopolysaccharide (Pseudo pslG)
Therapeutic Target Database, clinical trial target

Gene: Pseudo pslG
Synonyms: PslG
Function: A extracellular matrix component of P. aeruginosa biofilms. A galactose-rich and mannose-rich exopolysaccharide.

Drugs by highest clinical status
Phase 2: MEDI3902
